GO term: GPI anchor metabolic process
Species: Rattus norvegicus
Database: Gene Ontology annotations
Description: The chemical reactions and pathways involving glycosylphosphatidylinositol anchors, molecular mechanisms for attaching membrane proteins to the lipid bilayer of cell membranes. Structurally they consist of a molecule of phosphatidylinositol to which is linked, via the C-6 hydroxyl of the inositol, a carbohydrate chain. This chain is in turn linked to the protein through an ethanolamine phosphate group, the amino group of which is in amide linkage with the C-terminal carboxyl of the protein chain, the phosphate group being esterified to the C-6 hydroxyl of the terminal mannose of the core carbohydrate chain.
Identifier: GO:0006505
Synonyms: glycosylphosphatidylinositol metabolic process; glycosylphosphatidylinositol metabolism; GPI anchor metabolism
Parent terms: is a glycerophospholipid metabolic process; is a glycolipid metabolic process
Child terms with annotated genes: GPI anchor biosynthetic process (28)
Aspect: biological process
Evidence codes: IEA electronic annotation

Genes annotated directly (2):
- Pigw (phosphatidylinositol glycan anchor biosynthesis, class W): involved in, IEA
- Pgap3 (post-GPI attachment to proteins phospholipase 3): involved in, IEA

Further genes annotated to more specific terms (26):
Pigq, Pigs, Mppe1, Pigv, Pigz, Pign, Pigo, Pigf, Arv1, Dpm2, Dpm1, Pgap2, Cwh43, Pigp, Pgap4, Pigu, Pigb, Pigc, Slc30a5, Piga, Pigx, Pigm, Pigh, Pigl, Gpaa1,
Pigg
